Gene set: Astrocytosis
Species: Homo sapiens
Database: Harmonizome dataset DisGeNET Gene-Phenotype Associations
Description: Proliferation of astrocytes in the area of a lesion of the central nervous system. (Human Phenotype Ontology, HP_0002446)
Link: https://www.disgenet.org/browser/0/1/0/C3887640
Set type: phenotype
Association: gene-phenotype associations curated from genetic association studies
Measurement: genetic association by data aggregation from genome-wide association and other genetic association studies

Genes (37):
ITGA4, MTOR, TSC1, ITGA5, CHMP2B, PRNP, ITGA1, TMEM106B, TREM2, NUP62, GFAP, MT-ATP6, ITGB1, FGF2, GRM8, LAMA2, ADAR, MAPK1, SLC30A10, POLG, TNFRSF21, MAPT, BDNF, MAPK3, STRADA,
SQSTM1, VCP, KCNK3, TNR, ITGB3, ITGB4, LEPR, ITGA2, PSEN1, TSC2, GRN, C9orf72
